Organism: Homo sapiens
Source: ChEA3 tissue library, hematopoietic
Content: genes co-expressed with the factor in samples of this tissue

Co-expressed genes (300):
APOC2 LDHAL6DP TIFAB HMX2 GOLGA8N DUSP5P1 MYBPH KIRREL2 RP11-271K11.1 APOC4-APOC2 RP11-201K10.3 SHISA7 KCNC3 NKD2 ATRN HMX3 GOLGA8J AC104308.2 LAMP5 RP11-426L16.10 RP11-1085N6.1 DUXAP2 RP11-350O14.18 RNF224 RP11-578F21.6
KIFC2 CTD-2575K13.6 GOLGA8S WNT6 OR8R1P CRYBG3 TSKS PPM1J ITGAL ADGRL2 IRX3 MBNL1 RHBDL3 DNM1P31 HPD NEUROG3 CACNA2D4 GOLGA8Q STAC3 ADGRA2 ANKRD63 XXBAC-BPG541D20.6 MEF2D BCL2L10 RP11-5A19.5
TUBB7P PSMA8 HNRNPUL1 RP11-578F21.10 GSTM3P1 ACTR2 PARP8 XXBAC-BCX360G3.2 XXBAC-BPG554J19.2 LPCAT1 AK2 GPAA1P1 SIRPB3P ABCD2 FCAMR GOLGA8M EMB WNT10B ZFYVE19 ONECUT2 PPP1R27 PABPC1 HMGA1P8 U2AF2 EEF2
RPL6 RP11-451O18.1 CCR2 PLPPR3 CHI3L1 HDAC10 MLLT1 TOMM20 MAN2B1 OPN3 PLD4 RP11-132E11.4 EIF4A1 HNRNPA2B1 TIMM10B HNRNPUL2 LENG8 PITX1 HNRNPL IGF1 CELSR3 NOXA1 GOLGA2P3Y ST3GAL3 CDC50A
UNC93B1 CLCN7 SDC2 MACROH2A1 PPP3R1 GRIN2D NDFIP2 UTF1 ABHD17A HTR7 EIF4H FREY1 CALM3 FUT4 GJD3 SP3 HORMAD1 KNOP1P1 KIAA0930 HNRNPU TEX14BP ATP2A2 YWHAG EIF4G2 PTBP1
CLEC11A INPPL1 KIF5B NUP210 HNRNPA3 KCNN2 ESYT2 ACTG1 CLASRP FAM107B RP3-435K13.1 SUMO2P14 MFSD1 PPARGC1B PRELID2P1 LRCH1 UNC5C PPTC7 SYMPK UBE2Q1 RPS9 OSBPL5 PHF10 CCAR2 SRRM2
GTF2I HOXA11 HMGN1 CEBPA NOP9 GNG13 TMEM255A RP11-812I20.2 LTB4R2 GTF2A1 COL9A2 TMEM190 WDR82 PIWIL4 ARF3 TMEM259 PNRC2 CSPG4P13 PPP6R1 TGFBR3L NXF3 CSDE1 KATNBL1P2 HNRNPK CACNA2D3
TPT1 RAB5C LMNB2 PPP1R9B SMC4 XPOT FAM90A2P CDKN2C SNRNP70 KLF16 BLTP2 KHSRP LMNB1 WASH5P ANP32A OR7E115P ARTN DDX3X RPP25 GGA2 POLR2A NCKAP1L WDR5 AC055876.1 TMEM102
ATP13A1 RP11-526K21.2 DDX39B SCRIB RRS1 PDE7A APLP2 ANAPC2 RPL26 HNRNPUL2-BSCL2 PRKDC P4HB ZNF816 RP4-816N1.8 SAFB DOCK2 ARMCX3 PRPF8 POM121 ZIC2 CHD3 CENPB MTA2 YBX1 RPL22
KCNAB2 DAZAP1 KCNQ3 ASIC3 SLC44A1 NEURL4 PTGES3 PRPF19 ASXL2 ITGA7 PPAN-P2RY11 ACADVL SRSF1 EPB41L3 RPL4 IPO7 NUFIP2 CTD-2555K7.1 TELO2 ICE1 BARX1 RP3-431A14.4 SERBP1 RP11-356M20.1 ELF4
AC018735.1 FUS CNOT3 TYK2 PGAM1 CARD9 PRAG1 RP11-259G18.3 MRPL35P1 IRF2BP2 GRIP1 CALML6 RHOBTB2 RP4-673D20.4 DCAF15 NDOR1 OSBPL8 HNRNPM SRRT RPS6KA4 ERP29 ZC3H11A PCSK4 CIMAP1C SART1
LRRC14 GCC1 KLF13 PRR32 AKT1 RP11-309L24.4 GPBP1 ILF3 IZUMO4 SLC26A1 CBX8 CTD-2533K21.1 DOT1L ARHGAP45 ZBTB12 RPS24 DDX17 HOXA13 SEC61A1 ARHGEF18 SF1 TRA2B MRTFA CANX PDIA3

Transcription factor: ZBTB33 (zinc finger and BTB domain containing 33)
